Phenotype: failure of zygotic cell division
Species: Mus musculus
Database: Mouse Genome Informatics, Mammalian Phenotype annotations of single-gene genotypes
Description: inability of a fertilized oocyte to initiate or complete early cell divisions
Identifier: MP:0003406
Parent terms: is a embryonic growth arrest; is a abnormal preimplantation embryo development

Genes whose perturbation gives this phenotype (18):
- Ambp (alpha 1 microglobulin/bikunin precursor): Ambp<tm1Kkm>/Ambp<tm1Kkm> PMID:11145954
- Atp6v0c (ATPase, H+ transporting, lysosomal V0 subunit C): Atp6v0c<tm1Hka>/Atp6v0c<tm1Hka> PMID:11112332
- Bmi1 (Bmi1 proto-oncogene, polycomb ring finger): Bmi1<tm1Brn>/Bmi1<tm1Brn> PMID:30906217
- Cdc20 (cell division cycle 20): Cdc20<tm1.2Mama>/Cdc20<tm1.2Mama> PMID:21156286
- Cdk1 (cyclin dependent kinase 1): Cdk1<tm2.2Kald>/Cdk1<tm2.2Kald> PMID:22355113
- Cttn (cortactin): Cttn<Gt(RRS284)Byg>/Cttn<Gt(RRS284)Byg> PMID:20004659
- Ddx20 (DEAD box helicase 20): Ddx20<tm1Yosa>/Ddx20<tm1Yosa> PMID:18258677
- Dppa3 (developmental pluripotency-associated 3): Dppa3<tm1(rtTA)Nkn>/Dppa3<tm1(rtTA)Nkn> PMID:17143267
- Hmcn1 (hemicentin 1): Hmcn1<tm1Vog>/Hmcn1<tm1Vog> PMID:21215633
- Hsf1 (heat shock factor 1): Hsf1<tm1Ijb>/Hsf1<tm1Ijb> PMID:11048707
- Kmt5a (lysine methyltransferase 5A): Kmt5a<tm1.2Dare>/Kmt5a<tm1.2Dare> PMID:19223465
- Padi6 (peptidyl arginine deiminase, type VI): Padi6<tm1.1Jgo>/Padi6<tm1.1Jgo> PMID:17587491
- Racgap1 (Rac GTPase-activating protein 1): Racgap1<Gt(pSABetageo)11Huy>/Racgap1<Gt(pSABetageo)11Huy> PMID:11287179
- Rgs14 (regulator of G-protein signaling 14): Rgs14<tm1Pngr>/Rgs14<tm1Pngr> PMID:15525537
- Scarb1 (scavenger receptor class B, member 1): Scarb1<tm1Kri>/Scarb1<tm1Kri> PMID:10430941
- Skil (SKI-like proto-oncogene): Skil<tm1Sis>/Skil<tm1Sis> PMID:10811619
- Tle6 (transducin-like enhancer of split 6): Tle6<tm1Lil>/Tle6<tm1Lil> PMID:25208553
- Tyr (tyrosinase): Tyr<c-25H>/Tyr<c-25H> PMID:521742
